Gene set: colorectal neoplasms
Species: Homo sapiens
Database: Harmonizome dataset GAD Gene-Disease Associations
Description: uncontrolled cell growth (neoplasia) occurring in the colon, rectum or vermiform appendix. (Experimental Factor Ontology, EFO_0004142)
Set type: disease
Association: gene-disease associations curated from genetic association studies
Measurement: genetic association by data aggregation from genome-wide association and other genetic association studies

Genes (98):
CDA RAD23B RECQL CYP1A2 CYP1B1 TP53 GSTP1 DPYS DDX25 PARP1 XRCC3 MMP7 ERCC2 BRCA1 PARP4 LIG4 MGMT XPA HRAS POU2AF3 MLH1 SMAD7 CDK7 NFE2L2 CDKN1A
NBN ERCC4 UPB1 MMP9 SELENOP ERCC5 CBS ERCC1 LAMA5 CTNNB1 FANCG XRCC2 CCND1 PIK3CA XPC PCNA MMP1 NRAS MYH1 OGG1 MSH6 MSH2 RAD52 TP53BP1 XRCC4
MTR TYMS CDH1 XRCC1 FANCD2 TP53BP2 RAD51 MSH3 APC PTPN13 AR ATM RAD54B CHEK2 LIG3 BRCA2 MTRR LIG1 MUTYH GNB4 CDKN2B APEX1 POLB CDKN2A NAT2
AHR CYP1A1 VDR ARNT XRCC5 AXIN1 MYNN CCNH TP73 MTHFR FAS KRAS CASP8AP2 NQO1 BARD1 CDKN1B RPH3AL GADD45A RHPN2 BRAF RAD9A PMS2 NT5E
